# 11906190-Table1a-1

Organism: Homo sapiens
Source: Harmonizome dataset GeneSigDB Published Gene Signatures
Set type: PubMedID
Association: gene-PubMedID associations by PubMedID of publication reporting gene signature
Measurement: association by data aggregation

Genes (69):
TMEM131L, WDR3, INPP5E, PLXNA3, PCK2, DPYS, JUND, OSTF1, XBP1, CNNM4, MTMR14, VMP1, DDIT4, INTS10, NFE2L1, CDC42EP1, GADD45A, KSR2, SESN2, ZNF354A, FBXO46, SQSTM1, SOWAHC, ADIPOR2, KLF5,
ANKRD11, XKR8, GPAT3, MEX3D, GTF2B, CLIP3, LDB1, ASNS, ACP2, TPRA1, GDF15, MED15, GRB10, BCAP29, ATF3, PKD1, STXBP2, TTC12, FHL2, CAPRIN2, TNFRSF21, STC2, CAVIN3, RILPL2, NFIL3,
SLC3A2, MTHFD2, MICAL2, PDLIM7, ATF4, SIRT1, ESS2, UGGT2, PLPP5, NPLOC4, BBC3, SLC38A2, AHNAK2, NEU1, NPC1, TXNL4B, ACBD4, SYTL2, SCFD2

Study: PMID:11906190
Link: http://genesigdb.org/genesigdb/signaturedetail.jsp?signatureId=11906190-Table1a-1
